GO term: hormone activity
Species: Bos taurus
Database: Gene Ontology annotations
Description: The action characteristic of a hormone, any substance formed in very small amounts in one specialized organ or group of cells and carried (sometimes in the bloodstream) to another organ or group of cells in the same organism, upon which it has a specific regulatory action. The term was originally applied to agents with a stimulatory physiological action in vertebrate animals (as opposed to a chalone, which has a depressant action). Usage is now extended to regulatory compounds in lower animals and plants, and to synthetic substances having comparable effects; all bind receptors and trigger some biological process.
Identifier: GO:0005179
Parent terms: is a receptor ligand activity
Child terms with annotated genes: gonadotropin hormone-releasing hormone activity (1); neuropeptide hormone activity (27); thyrotropin-releasing hormone activity (1); pituitary adenylate cyclase activating polypeptide activity (1); growth hormone-releasing hormone activity (2); follicle-stimulating hormone activity (2); corticotropin-releasing hormone activity (1); melanin-concentrating hormone activity (1); digestive hormone activity (1)
Aspect: molecular function
Evidence codes: IBA biological aspect of ancestor; IDA direct assay; IEA electronic annotation; IMP mutant phenotype; ISS sequence or structural similarity

Genes annotated directly (11):
- ADIPOQ (adiponectin, C1Q and collagen domain containing): enables, ISS; IBA
- ANGPTL8 (angiopoietin like 8): enables, IBA; IEA
- BGLAP (bone gamma-carboxyglutamate protein): enables, ISS
- C1QTNF12 (C1q and TNF related 12): enables, IBA; IEA
- EDN1 (endothelin 1): enables, IBA; IEA
- FBN1 (fibrillin 1): enables, ISS; IBA
- GCG (glucagon): enables, IMP PMID:8069456; IEA; IBA
- PTH (parathyroid hormone): enables, IEA; ISS; IBA
- PTHLH (parathyroid hormone like hormone): enables, IEA; ISS; IBA
- TSHB (thyroid stimulating hormone subunit beta): enables, IMP PMID:19523396; IEA; IBA
- VIP (vasoactive intestinal peptide): enables, IDA PMID:9603988; IEA

Genes annotated directly: enables, IEA; IBA (23):
- ADM (adrenomedullin)
- C1QTNF9 (C1q and TNF related 9)
- CSH2 (chorionic somatomammotropin hormone 2)
- EDN2 (endothelin 2)
- EPO (erythropoietin)
- FSHB (follicle stimulating hormone subunit beta)
- GAST (gastrin)
- GH1 (growth hormone 1)
- GPHB5 (glycoprotein hormone subunit beta 5)
- IGF1 (insulin like growth factor 1)
- INS (insulin)
- LEP (leptin)
- LHB (luteinizing hormone subunit beta)
- NPPA (natriuretic peptide A)
- NPPB (natriuretic peptide B)
- NPPC (natriuretic peptide C)
- POMC (proopiomelanocortin)
- PRL (prolactin)
- PRP1 (prolactin-related protein 1)
- PRP2 (prolactin-related protein 2)
- PRP3 (prolactin-related protein 3)
- PRP4 (prolactin-related protein 13)
- RETN (resistin)

Genes annotated directly: enables, IEA (46):
INSL6, IGF2, NPY, A0A3Q1LRA1, RLN3, BMP10, INSL3, SST, STC1, GIP, ADCYAP1, PRP6, INHBE, CALCA, INHBA, PPY, STC2, GAL, CORT, LOC514876, LOC407218, GNRH1, PRLH, UCN, INHBC,
INSL5, LOC100298767, PRP9, CGA, CCK, UCN3, KNG1, THPO, CRH, PRP-VII, GPHA2, GHRH, A0ABI0P189, MLN, ENHO, A0AAA9TQA0, PYY, UCN2, A0AAA9TPW8, GDF15, PRP8

Genes annotated directly: enables, IEA; ISS (4):
IAPP, SCT, GHRL, APLN

Genes annotated directly: enables, IBA (4):
- ERFE (erythroferrone)
- FBN2 (fibrillin 2)
- METRNL (meteorin like, glial cell differentiation regulator)
- REG3A (regenerating islet-derived 3 alpha)

Further genes annotated to more specific terms (16):
PYY2 VGF AVP OXT GRP TRH NPFF SPX CARTPT NTS ASIP NMB QRFP PMCH AGRP HCRT
